respiratory burst after phagocytosis
Gallus gallus, Gene Ontology annotations

A phase of elevated metabolic activity, during which oxygen consumption increases, that occurs in neutrophils, monocytes, and macrophages shortly after phagocytosing material. An enhanced uptake of oxygen leads to the production, by an NADH dependent system, of hydrogen peroxide (H2O2), superoxide anions and hydroxyl radicals, which play a part in microbiocidal activity.

Identifier: GO:0045728
Synonyms: metabolic burst after phagocytosis; oxidative burst after phagocytosis
Parent terms: is a respiratory burst involved in defense response
Aspect: biological process
Evidence codes: IEA electronic annotation

Genes annotated directly (1):
- CYBC1 (cytochrome b-245 chaperone 1): involved in, IEA
